Organism: Homo sapiens
Source: miEAA, miRTarBase mature

microRNAs (1):
- hsa-miR-335-5p

microRNA set: YPEL3
